# tetrahydrofolate biosynthetic process

Organism: Candida dubliniensis CD36
Source: Gene Ontology annotations
Aspect: biological process
Evidence codes: IEA electronic annotation

The chemical reactions and pathways resulting in the formation of tetrahydrofolate, 5,6,7,8-tetrahydrofolic acid, a folate derivative bearing additional hydrogens on the pterin group.

Genes annotated directly (1):
- CD36_54340 (GTP cyclohydrolase I): acts upstream of or within, IEA

Further genes annotated to more specific terms (3):
- MIS11 (trifunctional formate-tetrahydrofolate ligase/methenyltetrahydrofolate cyclohydrolase/methylenetetrahydrofolate dehydrogenase)
- SHM2 (glycine hydroxymethyltransferase)
- SHM1 (glycine hydroxymethyltransferase)

Identifier: GO:0046654
Synonyms: tetrahydrofolate anabolism; tetrahydrofolate biosynthesis; tetrahydrofolate formation; tetrahydrofolate synthesis
Parent terms: is a folic acid-containing compound biosynthetic process; is a tetrahydrofolate metabolic process
Child terms with annotated genes: 10-formyltetrahydrofolate biosynthetic process (1); tetrahydrofolate interconversion (2)
